Organism: Canis lupus familiaris
Source: Gene Ontology annotations
Aspect: biological process
Evidence codes: IEA electronic annotation

Genes annotated directly (2):
- TUT1 (terminal uridylyl transferase 1, U6 snRNA-specific): involved in, IEA
- USB1 (U6 snRNA biogenesis phosphodiesterase 1): involved in, IEA

GO term: U6 snRNA 3'-end processing
Any process involved in forming the mature 3' end of a U6 snRNA molecule.
Identifier: GO:0034477
Synonyms: U6 snRNA 3' end processing
Parent terms: is a snRNA 3'-end processing
